# tonic-clonic seizures

Organism: Mus musculus
Source: Mouse Genome Informatics, Mammalian Phenotype annotations of single-gene genotypes

increased number or decreased threshold for the induction of a seizure characterized by initial rigidity followed by rhythmic jerking movements

Genes whose perturbation gives this phenotype (63):
- Acp2 (acid phosphatase 2, lysosomal): Acp2<tm1Psa>/Acp2<tm1Psa> PMID:9228031
- Akt3 (Akt serine/threonine kinase 3): Akt3<tm1Mbb>/Akt3<tm1Mbb> PMID:21159799; Akt3<Nmf350>/Akt3<Nmf350> PMID:21159799; Akt3<Nmf350>/Akt3<+> PMID:21159799
- Ap3b2 (adaptor-related protein complex 3, beta 2 subunit): Ap3b2<tm1Bur>/Ap3b2<tm1Bur> PMID:15537701; Ap3b2<m2J>/Ap3b2<m2J> PMID:25917818; Ap3b2<m1J>/Ap3b2<m1J>
- Arx (aristaless related homeobox): Arx<tm1.1Jno>/Y PMID:19587282
- Bckdk (branched chain ketoacid dehydrogenase kinase): Bckdk<Gt(VICT48)710Lex>/Bckdk<Gt(VICT48)710Lex> PMID:16875466
- Celf4 (CUGBP, Elav-like family member 4): Celf4<Ff>/Celf4<Ff> PMID:17677002; Celf4<tm1.2Frk>/Celf4<tm1.2Frk> PMID:21745337; Celf4<tm1.2Frk>/Celf4<+> PMID:21745337
- Clcn3 (chloride channel, voltage-sensitive 3): Clcn3<tm1Lamb>/Clcn3<tm1Lamb> PMID:12470859
- Dnm1 (dynamin 1): Dnm1<Ftfl>/Dnm1<Ftfl> PMID:20700442
- Eef1d (eukaryotic translation elongation factor 1 delta): Eef1d<tm1.2Mkma>/Eef1d<tm1.2Mkma> PMID:30333725
- Fcgr2b (Fc receptor, IgG, low affinity IIb): Fcgr2b<tm1Ttk>/Fcgr2b<tm1Ttk> PMID:21159799
- Fmr1 (fragile X messenger ribonucleoprotein 1): Fmr1<tm1Cgr>/Y PMID:11918288
- Fosb (Fos B proto-oncogene, AP-1 transcription factor subunit): Fosb<tm1Brv>/Fosb<tm1Brv> PMID:8668344
- Gabbr1 (gamma-aminobutyric acid type B receptor subunit 1): Gabbr1<tm1Bet>/Gabbr1<tm1Bet> PMID:11498050; Gabbr1<tm1Pngl>/Gabbr1<tm1Pngl> PMID:11414794
- Gabbr2 (gamma-aminobutyric acid type B receptor subunit 2): Gabbr2<tm1Arca>/Gabbr2<tm1Arca> PMID:15451409
- Gabra1 (gamma-aminobutyric acid type A receptor subunit alpha 1): Gabra1<tm1.1Geh>/Gabra1<+> PMID:26054439; Gabra1<tm1.1Mjga>/Gabra1<+> PMID:26054439
- Gabrg2 (gamma-aminobutyric acid type A receptor, subunit gamma 2): Gabrg2<tm1.2Rmac>/Gabrg2<+> PMID:33582225
- Gad2 (glutamic acid decarboxylase 2): Gad2<tm1Oba>/Gad2<tm1Oba> PMID:10814732
- Glra1 (glycine receptor, alpha 1 subunit): Glra1<spd-ot9J>/Glra1<spd-ot9J>
- Gria2 (glutamate receptor, ionotropic, AMPA2 (alpha 2)): Gria2<tm1Rsp>/Gria2<+> PMID:7502080
- Hcn2 (hyperpolarization-activated, cyclic nucleotide-gated K+ 2): Hcn2<ap>/Hcn2<ap> PMID:19150498
- Helt (helt bHLH transcription factor): Helt<tm1Wrst>/Helt<tm1Wrst> PMID:16968817
- Htr2c (5-hydroxytryptamine (serotonin) receptor 2C): Htr2c<tm1Jul>/Y PMID:7700379; Htr2c<tm1Jke>/Y PMID:19038216
- Htt (huntingtin): Htt<tm2Detl>/Htt<tm2Detl> PMID:11152661; Htt<tm1Detl>/Htt<tm1Detl> PMID:11152661
- Itpr1 (inositol 1,4,5-trisphosphate receptor 1): Itpr1<tm1Tno>/Itpr1<tm1Tno> PMID:8538767
- Kcna1 (potassium voltage-gated channel, shaker-related subfamily, member 1): Kcna1<tm1Tem>/Kcna1<tm1Tem> PMID:9581771; Kcna1<mceph>/Kcna1<mceph> PMID:14686897; Kcna1<tm1Tem>/Kcna1<tm1Tem> PMID:20392939
- Kcnc2 (potassium voltage gated channel, Shaw-related subfamily, member 2): Kcnc2<tm1Rudy>/Kcnc2<tm1Rudy> PMID:11124984
- Kcnj11 (potassium inwardly rectifying channel, subfamily J, member 11): Kcnj11<tm1Sse>/Kcnj11<tm1Sse> PMID:11375491
- Kcnj6 (potassium inwardly-rectifying channel, subfamily J, member 6): Kcnj6<wv>/Kcnj6<wv>; Kcnj6<tm1Stf>/Kcnj6<tm1Stf> PMID:9023358
- Kcnq2 (potassium voltage-gated channel, subfamily Q, member 2): Kcnq2<tm1.1Naas>/Kcnq2<tm1.1Naas> PMID:18483067; Kcnq2<tm1.1Lvi>/Kcnq2<+> PMID:32239694
- Kcnt1 (potassium channel, subfamily T, member 1): Kcnt1<em8Frk>/Kcnt1<em8Frk> PMID:33113364; Kcnt1<em1Pqt>/Kcnt1<em1Pqt> PMID:36173683
- Kdm1a (lysine (K)-specific demethylase 1A): Kdm1a<tm1Ebg>/Kdm1a<tm1Ebg> PMID:24735673
- Lgi1 (leucine-rich repeat LGI family, member 1): Lgi1<tm1Mafu>/Lgi1<tm1Mafu> PMID:20133599; Lgi1<tm1.1Ics>/Lgi1<tm1.1Ics> PMID:20659958
- Lhx6 (LIM homeobox protein 6): Lhx6<tm1Vpa>/Lhx6<tm2Vpa> PMID:22710612
- Mbnl2 (muscleblind like splicing factor 2): Mbnl2<tm1.1Sws>/Mbnl2<tm1.1Sws> PMID:22884328
- Mecp2 (methyl CpG binding protein 2): Mecp2<tm1.1Jtc>/Mecp2<+> PMID:24283265; Mecp2<tm1.1Irsf>/Mecp2<+> PMID:25634563
- Neurod1 (neurogenic differentiation 1): Neurod1<tm1Mjts>/Neurod1<tm1Mjts> PMID:10639171
- Neurod2 (neurogenic differentiation 2): Neurod2<tm1Tap>/Neurod2<+> PMID:11356028
- Nr4a3 (nuclear receptor subfamily 4, group A, member 3): Nr4a3<tm1Omc>/Nr4a3<tm1Omc> PMID:15456880
- Otc (ornithine transcarbamylase): Otc<spf>/Y PMID:8750014
- Pacsin1 (protein kinase C and casein kinase substrate in neurons 1): Pacsin1<tm1.1Bqu>/Pacsin1<tm1.1Bqu> PMID:21926968
- Pcmt1 (protein-L-isoaspartate (D-aspartate) O-methyltransferase 1): Pcmt1<tm1Scl>/Pcmt1<tm1Scl> PMID:9177182; Pcmt1<tm1Shs>/Pcmt1<tm1Shs> PMID:9482793
- Plp1 (proteolipid protein (myelin) 1): Plp1<jp>/Y PMID:14169723
- Plppr4 (phospholipid phosphatase related 4): Plppr4<tm1Roni>/Plppr4<tm1Roni> PMID:19766573
- Ptgs2 (prostaglandin-endoperoxide synthase 2): Ptgs2<tm1Unc>/Ptgs2<tm1Unc> PMID:18355636
- Rai1 (retinoic acid induced 1): Rai1<tm1Jrl>/Rai1<tm1Jrl> PMID:17517686
- Ryr2 (ryanodine receptor 2, cardiac): Ryr2<tm2Amks>/Ryr2<tm2Amks> PMID:18483626; Ryr2<tm2Amks>/Ryr2<+> PMID:18483626
- S1pr2 (sphingosine-1-phosphate receptor 2): S1pr2<tm1Ajml>/S1pr2<tm1Ajml> PMID:11553273
- Scn1a (sodium channel, voltage-gated, type I, alpha): Scn1a<tm1Kzy>/Scn1a<tm1Kzy> PMID:17537961; Scn1a<tm1Wac>/Scn1a<+> PMID:17881658; Scn1a<tm1.1Aesc>/Scn1a<+> PMID:20100831; 2 more
- Scn1b (sodium channel, voltage-gated, type I, beta): Scn1b<tm1.1Bion>/Scn1b<tm1.1Bion> PMID:20628201
- Slc12a5 (solute carrier family 12, member 5): Slc12a5<tm1Dlp>/Slc12a5<tm1Dlp> PMID:12000122
- Slc17a5 (solute carrier family 17 (anion/sugar transporter), member 5): Slc17a5<tm1Lex>/Slc17a5<tm1Lex> PMID:20007460
- Slc25a46 (solute carrier family 25, member 46): Slc25a46<atc>/Slc25a46<atc> PMID:28376086
- Slc32a1 (solute carrier family 32 (GABA vesicular transporter), member 1): Slc32a1<tm2(cre)Lowl>/Slc32a1<tm2(cre)Lowl> PMID:32954490
- Slc7a10 (solute carrier family 7 (cationic amino acid transporter, y+ system), member 10): Slc7a10<tm1Dgen>/Slc7a10<tm1Dgen> PMID:16026768
- Slc9a1 (solute carrier family 9 (sodium/hydrogen exchanger), member 1): Slc9a1<swe>/Slc9a1<swe> PMID:9335342
- Snap91 (synaptosomal-associated protein 91): Snap91<tm1.1Tmar>/Snap91<tm1.1Tmar> PMID:26412491
- Szt2 (SZT2 subunit of KICSTOR complex): Szt2<m1Frk>/Szt2<m1Frk> PMID:19624305
- Tbc1d24 (TBC1 domain family, member 24): Tbc1d24<em2Tbf>/Tbc1d24<em2Tbf> PMID:30602030
- Tmem151b (transmembrane protein 151B): Tmem151b<nmf389>/Tmem151b<nmf389>
- Ube3a (ubiquitin protein ligase E3A): Ube3a<tm1Alb>/Ube3a<+> PMID:9808466
- Vcp (valosin containing protein): Vcp<tm1Itl>/Vcp<+> PMID:20957154
- Wwox (WW domain-containing oxidoreductase): Wwox<em1Mald>/Wwox<em1Mald> PMID:36828035
- Xic (X chromosome inactivation center): cg/cg

Identifier: MP:0003997
Synonyms: grand mal seizures
Parent terms: is a convulsive seizures
